Organism: Rattus norvegicus
Source: Alliance of Genome Resources disease annotations
Evidence codes: IEA electronic annotation

Associated genes (1):
- Usp26 (ubiquitin specific peptidase 26): implicated via orthology, IEA based on USP26 (Hsa)

Disease: X-linked spermatogenic failure 6
A spermatogenic failure characterized by asthenoteratozoospermia with multiple morphologic abnormalities of the sperm flagella that has material basis in hemizygous mutation in the USP26 gene on chromosome Xq26.2.
Identifier: DOID:0070597
Synonyms: SPGFX6; USP26-RELATED CONDITION
Parent terms: is a X-linked monogenic disease; is a spermatogenic failure
